specific granule lumen
Homo sapiens, Harmonizome dataset GO Cellular Component Annotations 2023

Link: http://amigo.geneontology.org/amigo/term/GO:0035580
Set type: cellular component
Association: gene-cellular component associations from curated gene annotations
Measurement: association by literature curation

Genes (62):
- GGH (gamma-glutamyl hydrolase)
- HPSE (heparanase)
- ERP44 (endoplasmic reticulum protein 44)
- VCL (vinculin)
- LRRC7 (leucine rich repeat containing 7)
- OSCAR (osteoclast associated Ig-like receptor)
- DNASE1L1 (deoxyribonuclease 1 like 1)
- ORM1 (orosomucoid 1)
- ELANE (elastase, neutrophil expressed)
- QSOX1 (quiescin sulfhydryl oxidase 1)
- CFP (complement factor properdin)
- CRACR2A (calcium release activated channel regulator 2A)
- PRG3 (proteoglycan 3, pro eosinophil major basic protein 2)
- SLPI (secretory leukocyte peptidase inhibitor)
- LRG1 (leucine rich alpha-2-glycoprotein 1)
- CEP290 (centrosomal protein 290)
- FRK (fyn related Src family tyrosine kinase)
- PITX3 (paired like homeodomain 3)
- AOC1 (amine oxidase copper containing 1)
- CTSZ (cathepsin Z)
- LCN2 (lipocalin 2)
- KPNB1 (karyopherin subunit beta 1)
- NIT2 (nitrilase family member 2)
- ARG1 (arginase 1)
- NFKB1 (nuclear factor kappa B subunit 1)
- ACAA1 (acetyl-CoA acyltransferase 1)
- RAB27A (RAB27A, member RAS oncogene family)
- TCN1 (transcobalamin 1)
- OLFM4 (olfactomedin 4)
- ORM2 (orosomucoid 2)
- CXCL1 (C-X-C motif chemokine ligand 1)
- DOCK2 (dedicator of cytokinesis 2)
- ILF2 (interleukin enhancer binding factor 2)
- NEU1 (neuraminidase 1)
- ARMC8 (armadillo repeat containing 8)
- DEFA4 (defensin alpha 4)
- HP (haptoglobin)
- FOLR3 (folate receptor gamma)
- CANT1 (calcium activated nucleotidase 1)
- CNN2 (calponin 2)
- SPTAN1 (spectrin alpha, non-erythrocytic 1)
- MMP8 (matrix metallopeptidase 8)
- TOLLIP (toll interacting protein)
- TIMP2 (TIMP metallopeptidase inhibitor 2)
- PDXK (pyridoxal kinase)
- RETN (resistin)
- JUP (junction plakoglobin)
- QPCT (glutaminyl-peptide cyclotransferase)
- CHIT1 (chitinase 1)
- LTF (lactotransferrin)
- CYFIP1 (cytoplasmic FMR1 interacting protein 1)
- GSDMD (gasdermin D)
- CAMP (cathelicidin antimicrobial peptide)
- BPI (bactericidal permeability increasing protein)
- LYZ (lysozyme)
- CRISP3 (cysteine rich secretory protein 3)
- CHI3L1 (chitinase 3 like 1)
- PGLYRP1 (peptidoglycan recognition protein 1)
- PTPN6 (protein tyrosine phosphatase non-receptor type 6)
- CTSD (cathepsin D)
- B2M (beta-2-microglobulin)
- GHDC (GH3 domain containing)
